Organism: Rattus norvegicus
Source: Gene Ontology annotations
Aspect: biological process
Evidence codes: IEA electronic annotation; ISO sequence orthology; ISS sequence or structural similarity

Genes annotated directly (9):
- Fermt1 (FERM domain containing kindlin 1): involved in, IEA; ISO
- Septin4 (septin 4): involved in, ISO
- Kdf1 (keratinocyte differentiation factor 1): involved in, ISS; IEA; ISO
- Nfatc1 (nuclear factor of activated T-cells 1): acts upstream of or within, ISO
- Ovol3 (ovo-like zinc finger 3): involved in, IEA
- Ovol2 (ovo-like zinc finger 2): acts upstream of or within, ISO | involved in, IEA
- Fbln1 (fibulin 1): involved in, IEA; ISO
- Snai2 (snail family transcriptional repressor 2): acts upstream of or within, ISO
- Ovol1 (ovo like transcriptional repressor 1): acts upstream of or within, ISO | involved in, IEA

Further genes annotated to more specific terms (10):
- Irgm (immunity-related GTPase M)
- Mir16-2 (microRNA 16-2)
- Mir181a-1 (microRNA 181a-1)
- Mir181a2 (microRNA 181a-2)
- Mir221 (microRNA 221)
- Mir222 (microRNA 222)
- Mir29b-3 (microRNA mir-29b-3)
- Mir29b1 (microRNA 29b-1)
- Mir29b2 (microRNA 29b-2)
- Tsc22d1 (TSC22 domain family, member 1)

GO term: negative regulation of stem cell proliferation
Any process that stops, prevents or reduces the frequency, rate or extent of stem cell proliferation.
Identifier: GO:2000647
Parent terms: is a negative regulation of cell population proliferation; is a regulation of stem cell proliferation
Regulates: negatively regulates stem cell proliferation
Child terms with annotated genes: negative regulation of hematopoietic stem cell proliferation (4); negative regulation of mesenchymal stem cell proliferation (6)
